DENND6B (Homo sapiens): relations recorded in curated interaction databases

DENND6B interacts with APP (BioGRID) [PMID 21832049]; DDX39A (BioGRID) [PMID 32393512]; DENND6A (BioGRID) [PMID 33961781]; LCOR (IntAct) [PMID 35914814]; MAP3K1 (BioGRID) [PMID 25260751]; MTA2 (IntAct/BioGRID) [PMID 30021884]; MYC (IntAct) [PMID 21150319]; PRKN (BioGRID) [PMID 35256949]; RIGI (BioGRID) [PMID 32513696]; UBA1 (IntAct) [PMID 25260751]; UBE2N (IntAct) [PMID 25260751]; UBE2V1 (IntAct) [PMID 25260751].